Malonic Aciduria
Rattus norvegicus, SMPDB, Enrichment Map gene sets

Identifier: SMP0000198
Note: members projected from human orthologs

Genes (17):
Bckdhb, Ldhal6b, Mlycd, Acadm, Acaca, Acss1, Bckdha, Echs1, Aldh6a1, Abat, Dbt, Acat1, Pccb, Hibch, Acss3, Mcee, Dld
